negative regulation of cardioblast proliferation (GO:1905061)
Mus musculus, miEAA, GO Annotations mature

microRNAs (1):
- mmu-miR-20a-5p
